methylenetetrahydrofolate
Homo sapiens, Harmonizome dataset GeneRIF Biological Term Annotations

Set type: biological term
Association: gene-biological term associations from literature-supported statements describing functions of genes
Measurement: association by literature curation

Genes (19):
ACE, AKR1C3, AS3MT, CBS, CKM, DHFR, DPYD, F2, F5, GSTO1, MTHFD1, MTHFD2, MTHFR, MTR, MTRR, SERPINE1, SHMT1, SLC19A1, TYMS
